Gene list: GOBP_NEUTROPHIL_CHEMOTAXIS
Species: Homo sapiens
Database: MSigDB 2026.2.Hs, GO biological process
Description: neutrophil chemotaxis
Exact source: GO:0030593

Members (77):
- BSG (basigin (Ok blood group))
- BST1 (bone marrow stromal cell antigen 1)
- C1QBP (complement C1q binding protein)
- C3AR1 (complement C3a receptor 1)
- C5AR1 (complement C5a receptor 1)
- C5AR2 (complement C5a receptor 2)
- CAMK1D (calcium/calmodulin dependent protein kinase ID)
- CCL19 (C-C motif chemokine ligand 19)
- CCL21 (C-C motif chemokine ligand 21)
- CCL27 (C-C motif chemokine ligand 27)
- CCL28 (C-C motif chemokine ligand 28)
- CCL3 (C-C motif chemokine ligand 3)
- CCR7 (C-C motif chemokine receptor 7)
- CD300H (CD300H molecule (gene/pseudogene))
- CD74 (CD74 molecule)
- CKLF (chemokine like factor)
- CXADR (CXADR cell adhesion molecule)
- CXCL10 (C-X-C motif chemokine ligand 10)
- CXCL13 (C-X-C motif chemokine ligand 13)
- CXCL17 (C-X-C motif chemokine ligand 17)
- CXCL3 (C-X-C motif chemokine ligand 3)
- CXCL5 (C-X-C motif chemokine ligand 5)
- CXCL6 (C-X-C motif chemokine ligand 6)
- CXCL8 (C-X-C motif chemokine ligand 8)
- CXCL9 (C-X-C motif chemokine ligand 9)
- CXCR1 (C-X-C motif chemokine receptor 1)
- CXCR2 (C-X-C motif chemokine receptor 2)
- DAPK2 (death associated protein kinase 2)
- DNM1L (dynamin 1L)
- DPEP1 (dipeptidase 1)
- DPP4 (dipeptidyl peptidase 4)
- EDN1 (endothelin 1)
- EDN2 (endothelin 2)
- EDN3 (endothelin 3)
- GBF1 (golgi brefeldin A resistant guanine nucleotide exchange factor 1)
- GPR35 (G protein-coupled receptor 35)
- IL23A (interleukin 23 subunit alpha)
- ITGB2 (integrin subunit beta 2)
- JAM3 (junctional adhesion molecule 3)
- JAML (junction adhesion molecule like)
- LGALS3 (galectin 3)
- MCU (mitochondrial calcium uniporter)
- MDK (midkine)
- MIR223 (microRNA 223)
- MOSPD2 (motile sperm domain containing 2)
- MPP1 (MAGUK p55 scaffold protein 1)
- MYO1F (myosin IF)
- NCKAP1L (NCK associated protein 1 like)
- PDE4B (phosphodiesterase 4B)
- PERP (p53 apoptosis effector related to PMP22)
- PF4 (platelet factor 4)
- PF4V1 (platelet factor 4 variant 1)
- PIK3CA (phosphatidylinositol-4,5-bisphosphate 3-kinase catalytic subunit alpha)
- PIK3CD (phosphatidylinositol-4,5-bisphosphate 3-kinase catalytic subunit delta)
- PIK3CG (phosphatidylinositol-4,5-bisphosphate 3-kinase catalytic subunit gamma)
- PIKFYVE (phosphoinositide kinase, FYVE-type zinc finger containing)
- PIP5K1C (phosphatidylinositol-4-phosphate 5-kinase type 1 gamma)
- PLA2G1B (phospholipase A2 group IB)
- PPBP (pro-platelet basic protein)
- PPIA (peptidylprolyl isomerase A)
- PPIB (peptidylprolyl isomerase B)
- RAC1 (Rac family small GTPase 1)
- RAC2 (Rac family small GTPase 2)
- RIPOR2 (RHO family interacting cell polarization regulator 2)
- S100A12 (S100 calcium binding protein A12)
- S100A8 (S100 calcium binding protein A8)
- S100A9 (S100 calcium binding protein A9)
- SAA1 (serum amyloid A1)
- SLIT2 (slit guidance ligand 2)
- SRP54 (signal recognition particle 54)
- SYK (spleen associated tyrosine kinase)
- TGFB2 (transforming growth factor beta 2)
- THBS4 (thrombospondin 4)
- TIRAP (TIR domain containing adaptor protein)
- TNFAIP6 (TNF alpha induced protein 6)
- TREM1 (triggering receptor expressed on myeloid cells 1)
- XCL1 (X-C motif chemokine ligand 1)
